Organism: Homo sapiens
Source: Human Phenotype Ontology gene annotations

Genes with this phenotype in their diseases (2):
- PIK3CD (phosphatidylinositol-4,5-bisphosphate 3-kinase catalytic subunit delta): Activated PI3K-delta syndrome 1 (ORPHA:693661, frequent)
- PIK3R1 (phosphoinositide-3-kinase regulatory subunit 1): Activated PI3K-delta syndrome 2 (ORPHA:693681, frequent)

Phenotype: Intestinal lymphoid nodular hyperplasia
A lymphoproliferative abnormality of the intestine characterized by numerous visible mucosal nodules measuring up to, and rarely exceeding, 0.5 cm in diameter Histologically, hyperplastic lymphoid follicles with large germinal centers are seen in the lamina propria and superficial submucosa. There is enlargement of the mucosal B cell follicles caused by hyperplasia of the follicle centers; surrounded by a normal appearing mantle zone. Disease may involve the stomach, the entire small intestine, and the large intestine.
Identifier: HP:0011956
Parent terms: is a Abnormal intestine morphology
